Organism: Homo sapiens
Source: ChEA3 tissue library, osteoblast
Content: genes co-expressed with the factor in samples of this tissue

Co-expressed genes (300):
SHLD3, ZNF256, MARS2, SERHL2, RAMAC, PMS2P1, MEMO1, RTN4IP1, OTUD6B, NKRF, TRAPPC2B, ZNF35, THAP9, ATRIP, PGBD1, SPRTN, TADA1, ZIK1, DIMT1, MARCHF5, TEFM, MAD2L1BP, FKBP1B, GLMN, UQCC6,
DDX31, IMPA1, DOLPP1, MB21D2, KANSL2, HSF2, RPS7P1, MED7, ZNF670, WDR53, ABCG4, CALM2, PET117, RP11-366M4.11, RANBP6, TRMT10A, CLP1, ARMC1, TBP, DYNLT1, COMMD3-BMI1, PUS3, TIMM8A, NUFIP1, ERCC8,
DCUN1D5, TRMT10C, AAGAB, SNX4, CHUK, NUDCD1, PPP1R8, ZBTB9, ATXN10, DERL2, LSM11, NARS2, GPR3, CTXN1, TASP1, GTF3C2, TIGD3, MSL3B, MISO1, NOX4, KTI12, ZNF530, AFP, RPP40, ZUP1,
CTD-2021K4.1, RP11-1365D11.1, PDHB, GTF2B, ARL9, NDUFAF1, BTBD10, UCHL3, ZBTB42, ABCE1, FASTKD3, PCMT1, FANCB, TTC33, ABHD10, TRIM61, BTF3L4P2, MAP6D1, TRMT61B, MTCP1, METTL18, C6orf136, NDUFAF5, RPS15AP5, CTNNBIP1,
SKIC8, DYNC1I2, AFG2B, DNAJC17, MIS12, RPSA2, TAF11, CGRRF1, BIK, ZCCHC10, C18ORF21, NUDT16L1, TOMM40L, GEMIN2, NOL11, MYLK2, C10orf88, BTBD3, BRMS1L, LANCL2, EIF2B3, REEP1, INTS14, ZNF784, DNAAF2,
NUDT8, PDSS1, NXT1, MIF4GD, SFXN4, TSPAN12, SMIM13, TP53RK, BCHE, RPRD1A, SMG8, PSMA5, MYL6, RIOK2, HEPHL1, MAK16, METAP1, DYNC1LI1, CDK8, EMC8, DHX33, YRDC, RPL41P2, CHAC2, C1orf50,
ACADM, PAK1IP1, ST20, SUCLA2, ZSCAN9, RPUSD2, TSTD3P, PRPS1, TDRKH, RPAP3, TBCE, C3orf52, EPOP, NOX1, NAT1, OSGEPL1, PRPF18, SPAG1, ZNF77, COIL, RPP38, ABRAXAS2, NT5C3A, EIF3J, AVEN,
BCL11A, ANKRD49, OXNAD1, FDXACB1, COMTD1, RP11-65N13.6, HEATR3, TMEM191A, KRT10-AS1, ZDHHC13, VRK2, APOO, PINX1, FKBPL, KCNE2, BAAT, ERICH5, EMG1, PEX3, CFAP45, NTAQ1, SPCS2, CIAPIN1, COMMD10, TXNDC9,
PWP1, APOM, ABC13-47656900H15.1, HCCS, MBIP, NDUFAF4, SLC25A19, PPP2R2A, HPF1, ENDOG, OSBPL11, NOP16, PABPC4L, PUSL1, C8orf76, MED4, B3GNT2, PSMC6, OXSM, DCAF13, PLAA, HBQ1, HMGN4, SCGB3A1, POLR1B,
WDR77, EXO5, TMEM121, XKR6, INPP5J, LGALSL, RPS3AP26, RP11-463D19.2, ZNF222, CNOT11, PIERCE1, TMEM52, ZNF416, CAMK2N2, RPS7P10, STK26, CCDC28B, COQ3, CCT6A, MRPL19, KCTD6, BAZ1A, PELI1, PBDC1, GCAT,
LTV1, DHRS4L2, KLHL18, LIPT2, GCSAM, RP11-302B13.5, MRPS35, CTC-451P13.1, RAD54B, TMEM186, ACTR5, HYI, COPS4, RAB9B, ANAPC10, MEAF6, SIRT4, SLC25A17, CR1L, CTPS2, MMADHC, NUP35, RBM45, MYCBP, KLRC3,
PRADC1, SYCE3, MCEE, RPL13AP20, LRRC40, NUP62CL, NIP7, APTX, PLEKHF2, OR10J6P, RIBC2, MLF1, RP11-108M9.5, RP11-592N21.1, POLR1F, RP11-210N13.1, RPS2P32, MED12L, ATG4A, CDNF, HSPA14, ALG5, ZNF48, ATP5MC1P4, MED19

Transcription factor: ZNF749 (zinc finger protein 749)
